Organism: Homo sapiens
Source: ChEA3 tissue library, retina
Content: genes co-expressed with the factor in samples of this tissue

Co-expressed genes (300):
ZNF382, EIF4ENIF1, ZNF529, ZNF793, CDKL5, ZNF585A, ZFP14, ZNF334, ZNF568, RIC3, ZNF439, FBXL20, ZNF234, DZANK1, ZNF649, SLC2A11, ZNF814, C22orf39, SCD5, ZNF264, BCLAF3, ZNF333, ZNF548, ZNF224, ZNF8,
ZNF419, DNAL1, ZNF493, HUNK, CTD-2554C21.2, ZNF445, TUBGCP4, ZNF624, ZNF613, ZNF840P, ARMCX4, TM2D3, CACNA1A, ZNF587, LRRC57, FAM227A, CEP43, STARD9, ZNF583, SEPTIN7P2, ZC3H12B, GPR137C, ZNF663P, ZNF542P, ZNF585B,
ZNF546, ZNF226, ZNF385C, SCAND2P, SOCS7, ZNF701, WDR31, ZNF44, LLNLF-187D8.1, KSR2, ZNF441, TCEANC, ARHGEF9, ZNF616, CFAP70, CCDC180, RSKR, NTRK3, KCNC4, LSAMP, ZNF429, RNF115, RP11-111M22.2, ZNF844, AK9,
LINC02210, EFHC1, CACNA1C, THUMPD1, ZNF527, CBFA2T2, FTO, ZNF480, ZNF506, UNC80, ZNF470, ZNF776, ZNF431, ZNF155, ZNF83, ZNF826P, LARGE1, AC024560.3, ZNF285, LINS1, ZNF766, ZNF471, EPB41L4A, CFAP61, ZNF70,
GABRB2, ZNF562, IKZF4, ZSCAN30, DCDC1, ZNF347, C12orf76, USP33, NEXMIF, CALB1, GRIN2B, ZNF383, AP3B2, ZNF614, AMN1, ZNF677, CATSPER2, GSDMB, CEP126, RPS6KA5, PPM1K, ZNF571, HYDIN, ARL10, LIN52,
ZNF780A, ZNF37A, DNAAF4, RP11-515E23.1, CECR2, FUT3, SPEF2, RGPD6, GSTM2, MPV17L, FGF13, NBPF1, ZNF773, CECR7, PHF8, SLC25A53, LASP1NB, ZNF37BP, RP11-504P24.3, DISP2, LRTOMT, AP4S1, NDUFAF5, SEC61A2, CCDC144BP,
ZNF788P, ARHGAP26, TRAPPC2, ABHD12B, TEX9, NAPG, ZNF557, METTL6, KLF8, RPH3A, ZNF286B, REL, ZNF829, NCALD, POLR1HASP, SLC11A2, DRC8, L3MBTL1, MTND5P1, ASGR1, ZNF519, ODF2L, INTU, DZIP3, HINFP,
DMAC2L, AP000347.2, ZDHHC15, TRIM64B, HEMK2, TPM3P9, PHACTR3, ORC4, TDRD9, GTF2IP12, SLC12A6, STXBP4, TVP23A, KASH5, ZNF430, CTXND1, MCF2L2, FAM228B, CRLF3, DNAI4, CDH7, FNTA, ZNF675, FAR2P1, MAP3K13,
VCF2, ZNF225, DACT3, AAK1, DDX25, HECW1, PRPF38A, GOLGA2P5, KPNA5, CSMD1, HERC2P9, RPL23AP82, PXYLP1, ZNF570, ZNF418, ITSN1, CCDC144NL, CACNB4, BCAS3, CAPS2, PEAK1, NEGR1, USP32P1, ARIH1, TRMT9B,
NCOA6, ZNF426, CCDC66, TPTEP1, CATSPERG, ATE1, TFIP11, PAAF1, WDPCP, NFX1, NHS, ZNF160, ZNF135, MYOM3, FAM47E, ZNF507, VTCN1, GTF2IP20, SLC4A1AP, ZNF609, APOL4, RPGR, C3orf62, SLC13A5, CES4A,
ADGRG4, ZSWIM7, PAK1, CFAP69, ELMO1, KRABD5, OARD1, ZNF28, ZNF630, STK33, L2HGDH, PCLO, PLCXD3, TAF1, SECISBP2L, RALGPS1, ZNF765, MTRFR, HYPK, ZKSCAN3, RYR3, VPS53, ZNF100, TBC1D32, COG6,
CCDC30, LRIG2, HHLA2, AC026369.1, ZNF667, SHISA9, CYP46A1, INKA2, CACNA1E, ATP9B, FBXL2, SPATA6, GRK3, CYB5R4, SCGB3A2, TMEM170A, CX3CR1, KCNJ6, ZNF791, ZNF331, WHAMMP3, POTEB, TERF1, ERICH3, GABPB2

Transcription factor: ZNF549 (zinc finger protein 549)
